bcl2a1
Homo sapiens, Harmonizome dataset GeneRIF Biological Term Annotations

BCL2-related protein A1. This gene encodes a member of the BCL-2 protein family. The proteins of this family form hetero- or homodimers and act as anti- and pro-apoptotic regulators that are involved in a wide variety of cellular activities such as embryonic development, homeostasis and tumorigenesis. The protein encoded by this gene is able to reduce the release of pro-apoptotic cytochrome c from mitochondria and block caspase activation. This gene is a direct transcription target of NF-kappa B in response to inflammatory mediators, and is up-regulated by different extracellular signals, such as granulocyte-macrophage colony-stimulating factor (GM-CSF), CD40, phorbol ester and inflammatory cytokine TNF and IL-1, which suggests a cytoprotective function that is essential for lymphocyte activation as well as cell survival. Alternatively spliced transcript variants encoding different isoforms have been found for this gene. [provided by RefSeq, Jul 2008] (NCBI Entrez Gene Database, 597)

Set type: biological term
Association: gene-biological term associations from literature-supported statements describing functions of genes
Measurement: association by literature curation

Genes (8):
CEBPB, SPIB, CASP3, BCL2L1, BCL2A1, PUM3, ARHGAP45, BCL2
